Organism: Rattus norvegicus
Source: Reactome, Enrichment Map gene sets
Note: members projected from human orthologs

Genes (7):
Akr1b1, Aldh1a1, Aldob, Glyctk, Khk, Sord, Tkfc

Pathway: Fructose metabolism
Identifier: 10183801
